# protein localization to ciliary transition zone

Organism: Rattus norvegicus
Source: Gene Ontology annotations
Aspect: biological process
Evidence codes: IBA biological aspect of ancestor; IEA electronic annotation; ISO sequence orthology

A process in which a protein is transported to, or maintained in, a location within a ciliary transition zone.

Genes annotated directly (7):
- Mapk15 (mitogen-activated protein kinase 15): involved in, ISO
- Nphp4 (nephrocystin 4): involved in, IBA
- Cplane1 (ciliogenesis and planar polarity effector complex subunit 1): acts upstream of or within, ISO
- Cc2d2a (coiled-coil and C2 domain containing 2A): involved in, IBA; IEA; ISO
- Tctn1 (tectonic family member 1): involved in, ISO
- Tmem107 (transmembrane protein 107): involved in, IBA; ISO
- Tctn2 (tectonic family member 2): involved in, IBA; IEA; ISO

Further genes annotated to more specific terms (1):
- Spata7 (spermatogenesis associated 7)

Identifier: GO:1904491
Synonyms: protein localisation in ciliary transition zone; protein localisation to ciliary transition zone; protein localization in ciliary transition zone
Parent terms: is a protein localization to cilium
Child terms with annotated genes: protein localization to photoreceptor connecting cilium (1)
